GO term: orthogonal dichotomous subdivision of terminal units involved in lung branching morphogenesis
Species: Rattus norvegicus
Database: Gene Ontology annotations
Description: The process in which a lung bud bifurcates perpendicular to the plane of the previous bud.
Identifier: GO:0060488
Synonyms: perpendicular dichotomous subdivision of terminal units involved in lung branching morphogenesis
Parent terms: is a dichotomous subdivision of terminal units involved in lung branching
Aspect: biological process
Evidence codes: ISO sequence orthology

Genes annotated directly (2):
- Celsr1 (cadherin, EGF LAG seven-pass G-type receptor 1): acts upstream of or within, ISO
- Vangl2 (VANGL planar cell polarity protein 2): acts upstream of or within, ISO
